positive regulation of intestinal epithelial cell development
Macaca mulatta, Gene Ontology annotations

Any process that activates or increases the frequency, rate or extent of intestinal epithelial cell development.

Identifier: GO:1905300
Synonyms: up regulation of intestinal epithelial cell development; up-regulation of intestinal epithelial cell development; upregulation of intestinal epithelial cell development
Parent terms: is a positive regulation of cell development; is a positive regulation of multicellular organismal process; is a regulation of intestinal epithelial cell development
Regulates: positively regulates intestinal epithelial cell development
Aspect: biological process
Evidence codes: IEA electronic annotation

Genes annotated directly (1):
- TLR9 (toll like receptor 9): involved in, IEA
